Set: Burkitt Lymphoma
Species: Homo sapiens
Database: Harmonizome dataset CTD Gene-Disease Associations
Description: A mature B-cell neoplasm of B-cells found in the germinal center. (Human Disease Ontology, DOID_8584)
Link: http://ctdbase.org/detail.go?type=disease&acc=MESH:D002051
Set type: disease
Association: gene-disease associations by manual literature curation
Measurement: association by literature curation

Genes (57):
SALL3, PBX1, PIK3R1, FTCD, CCT6B, RET, A4GALT, BBC3, GNA13, SMARCA4, TCF3, MYC, PC, ID3, ARID1A, ABCB1, GSTM1, FAS, ABCC1, DUSP2, TYMS, VCAM1, TNFSF9, ABCG2, PRC1,
VDR, F3, TNF, VEGFA, TAFA5, GSTP1, CASP3, CDKN1A, TOP2A, GCLC, BCL2, HIF1A, IL1B, TGFB1, KRT8, IL4, GPX3, EDNRB, IL6, CAT, DUSP4, TAP1, PARP1, BAX, BTG2,
RGL1, IFNG, TNFRSF10B, CDKN1B, MT1A, ABCC2, CDKN2A
